Human coronavirus 229E: curated Gene Ontology annotations
Source: UniProt-GOA
Evidence codes: IPI physical interaction; ISS sequence or structural similarity

identical protein binding (molecular function, GO:0042802)
- N (Nucleoprotein): enables, IPI with UniProtKB:P15130 PMID:23178926
- rep (Replicase polyprotein 1ab): enables, IPI with UniProtKB:P0C6X1-PRO_0000037301 PMID:18694760

methyltransferase cap1 activity (molecular function, GO:0004483)
- rep: enables, ISS

protein binding (molecular function, GO:0005515)
- N: enables, IPI with UniProtKB:P11940 PMID:34232536; enables, IPI with UniProtKB:P11940 PMID:37100772
- rep: enables, IPI with UniProtKB:P0C6X1-PRO_0000037299 PMID:33024972; enables, IPI with UniProtKB:P0C6X1-PRO_0000037300 PMID:33024972
- 4b (Non-structural protein 4b): enables, IPI with UniProtKB:Q9HD42 PMID:12445808
